GO0043032 positive regulation of macrophage activation
Rattus norvegicus, miEAA, miRWalk GO mature

microRNAs (1):
rno-miR-1-3p
